# positive regulation of ribosomal protein gene transcription by RNA polymerase II

Organism: Candida tropicalis MYA-3404
Source: Gene Ontology annotations
Aspect: biological process
Evidence codes: IEA electronic annotation

Any process that increases the frequency, rate or extent of the synthesis of RNA from ribosomal protein genes mediated by RNA polymerase II.

Genes annotated directly (1):
- SFP1 (zinc-coordinating transcription factor): acts upstream of or within, IEA

Identifier: GO:0060963
Synonyms: positive regulation of ribosomal protein gene transcription from RNA polymerase II promoter
Parent terms: is a positive regulation of transcription by RNA polymerase II; is a regulation of ribosomal protein gene transcription by RNA polymerase II
